# Rnmt

Organism: Mus musculus
Source: miEAA, miRTarBase mature

microRNAs (2):
- mmu-miR-664-3p
- mmu-miR-409-3p
